# AZATHIOPRINE

Organism: Homo sapiens
Source: Probes & Drugs

Targets (15):
- BLM (BLM RecQ like helicase): biochemical pActivity 6.7
- CHRM1 (cholinergic receptor muscarinic 1): biochemical pActivity 5.0
- CYP3A4 (cytochrome P450 family 3 subfamily A member 4): biochemical pActivity 5.4
- FFP: biochemical pActivity 4.1
- GMNN (geminin DNA replication inhibitor): biochemical pActivity 5.75
- HBB (hemoglobin subunit beta): biochemical pActivity 5.75
- LMNA (lamin A/C): biochemical pActivity 5.68
- MAPT (microtubule associated protein tau): biochemical pActivity 4.55
- PGR (progesterone receptor): biochemical pActivity 5.1
- PMP22 (peripheral myelin protein 22): biochemical pActivity 4.32
- PPAT (phosphoribosyl pyrophosphate amidotransferase): inhibitor; drug target
- RAC1 (Rac family small GTPase 1): modulator
- SLC6A4 (solute carrier family 6 member 4): biochemical pActivity 4.54
- TGR: biochemical pActivity 5.0
- TP53 (tumor protein p53): biochemical pActivity 5.8
